postsynaptic actin cytoskeleton organization (GO:0098974)
Mus musculus, miEAA, GO Annotations indirect mature

microRNAs (54):
- mmu-miR-374b-5p
- mmu-miR-758-3p
- mmu-miR-30e-5p
- mmu-miR-19b-3p
- mmu-miR-34b-5p
- mmu-miR-669o-3p
- mmu-miR-3089-5p
- mmu-miR-1195
- mmu-miR-1969
- mmu-miR-466i-3p
- mmu-miR-324-3p
- mmu-miR-467g
- mmu-miR-669a-3p
- mmu-miR-541-5p
- mmu-miR-568
- mmu-miR-669f-3p
- mmu-miR-804
- mmu-miR-17-5p
- mmu-miR-136-5p
- mmu-miR-3082-5p
- mmu-miR-466d-3p
- mmu-miR-362-5p
- mmu-miR-674-5p
- mmu-miR-1192
- mmu-miR-3473c
- mmu-miR-124-3p
- mmu-miR-34a-5p
- mmu-miR-181a-5p
- mmu-miR-509-3p
- mmu-miR-668-3p
- mmu-miR-223-3p
- mmu-miR-26a-5p
- mmu-miR-5101
- mmu-miR-3101-5p
- mmu-miR-495-3p
- mmu-miR-669a-3-3p
- mmu-miR-190a-5p
- mmu-miR-665-3p
- mmu-miR-297b-3p
- mmu-miR-540-5p
- mmu-let-7b-5p
- mmu-miR-582-5p
- mmu-miR-9-5p
- mmu-miR-200a-3p
- mmu-miR-466e-3p
- mmu-miR-511-3p
- mmu-miR-3473d
- mmu-miR-466a-3p
- mmu-miR-340-5p
- mmu-miR-24-3p
- mmu-miR-7b-5p
- mmu-miR-141-3p
- mmu-miR-301b-3p
- mmu-miR-1912-3p
